Flavin biosynthesis
Homo sapiens, PANTHER Pathway, Enrichment Map gene sets

Identifier: P02741

Genes (2):
FLAD1 RFK
